GO term: lipooligosaccharide binding
Species: Dictyostelium discoideum
Database: Gene Ontology annotations
Description: Binding to lipooligosaccharide. Lipooligosaccharides (LOSs) are the major glycolipids expressed on mucosal Gram-negative bacteria.
Identifier: GO:1990458
Parent terms: is a carbohydrate derivative binding
Aspect: molecular function
Evidence codes: IDA direct assay

Genes annotated directly (2):
- dscA-1 (discoidin I, A chain): enables, IDA PMID:30049880
- dscA-2 (discoidin I, A chain): enables, IDA PMID:30049880
